microRNA set: GO0009881 photoreceptor activity
Species: Homo sapiens
Database: miEAA, miRWalk GO mature

microRNAs (2):
- hsa-miR-335-5p
- hsa-miR-183-5p
